Golgi membrane
Mus musculus, miEAA, miRPathDB GO Cellular component mature

microRNAs (2):
mmu-miR-3102-3p, mmu-miR-878-3p
